Organism: Xenopus tropicalis
Source: Gene Ontology annotations
Aspect: molecular function
Evidence codes: IEA electronic annotation

Genes annotated directly (3):
- apeh (acylaminoacyl-peptide hydrolase): enables, IEA
- ggh (gamma-glutamyl hydrolase (conjugase, folylpolygammaglutamyl hydrolase)): enables, IEA
- LOC100490929 (gamma-glutamyl hydrolase): enables, IEA

Further genes annotated to more specific terms (10):
asrgl1, crb2, ggt1, ggt5, ggt7, LOC100486129, pgpep1, pgpep1l, trhde, XB5764007

GO term: omega peptidase activity
Catalysis of the cleavage of non-standard peptide bonds releasing substituted amino acids such as pyroglutamate or cleave isopeptide bonds, such as many deubiquitinating enzymes.
Identifier: GO:0008242
Parent terms: is a peptidase activity
Child terms with annotated genes: leukotriene-C(4) hydrolase activity (1); beta-aspartyl-peptidase activity (2); pyroglutamyl-peptidase activity (3); gamma-glutamyl-peptidase activity (3); glutathione gamma-glutamate hydrolase (4)
